Chromosome 26
Gallus gallus, miEAA, miRBase Chromosomes precursor

microRNAs (16):
gga-let-7j, gga-let-7k, gga-mir-12252, gga-mir-12253, gga-mir-135a-3, gga-mir-1669, gga-mir-1797, gga-mir-205a, gga-mir-205c, gga-mir-29b-2, gga-mir-29c, gga-mir-6602, gga-mir-6607, gga-mir-6618, gga-mir-6654, gga-mir-7454
